Pathway: Glycogenosis, Type VII. Tarui Disease
Species: Homo sapiens
Database: SMPDB, Enrichment Map gene sets
Identifier: SMP0120596

Genes (14):
- ALDOB (aldolase, fructose-bisphosphate B)
- BPGM (bisphosphoglycerate mutase)
- ENO1 (enolase 1)
- G6PC3 (glucose-6-phosphatase catalytic subunit 3)
- GALM (galactose mutarotase)
- GAPDHS (glyceraldehyde-3-phosphate dehydrogenase, spermatogenic)
- GPI (glucose-6-phosphate isomerase)
- HK1 (hexokinase 1)
- PFKP (phosphofructokinase, platelet)
- PGAM1 (phosphoglycerate mutase 1)
- PGK2 (phosphoglycerate kinase 2)
- PKM (pyruvate kinase M1/2)
- SLC2A13 (solute carrier family 2 member 13)
- TPI1 (triosephosphate isomerase 1)
